# ubiquitin-protein transferase activator activity

Organism: Xenopus tropicalis
Source: Gene Ontology annotations
Aspect: molecular function
Evidence codes: IEA electronic annotation

Binds to and increases the activity of a ubiquitin-protein transferase.

Genes annotated directly (3):
- cdc20b (cell division cycle 20B): enables, IEA
- fzr1 (fizzy/cell division cycle 20 related 1): enables, IEA
- cdc20 (cell division cycle 20): enables, IEA

Identifier: GO:0097027
Parent terms: is a enzyme activator activity; is a ubiquitin-protein transferase regulator activity
Child terms with annotated genes: ubiquitin ligase activator activity (3)
